microRNA set: UBE2O
Species: Homo sapiens
Database: miEAA, miRTarBase mature

microRNAs (9):
- hsa-miR-485-5p
- hsa-miR-30c-1-3p
- hsa-miR-335-5p
- hsa-miR-93-5p
- hsa-miR-328-3p
- hsa-miR-432-3p
- hsa-miR-877-3p
- hsa-miR-505-3p
- hsa-miR-744-5p
